# commitment complex

Organism: Danio rerio
Source: Gene Ontology annotations
Aspect: cellular component
Evidence codes: IBA biological aspect of ancestor; IEA electronic annotation

A spliceosomal complex that is formed by association of the U1 snRNP with the 5' splice site of an unspliced intron in an RNA transcript.

Genes annotated directly (4):
- prpf39 (PRP39 pre-mRNA processing factor 39 homolog (yeast)): part of, IBA
- si:ch211-114c17.1 (si:ch211-114c17.1): part of, IBA
- snrpc (small nuclear ribonucleoprotein polypeptide C): part of, IEA
- u2af2a (U2 small nuclear RNA auxiliary factor 2a): part of, IBA

Identifier: GO:0000243
Parent terms: is a U2-type spliceosomal complex
